Organism: Arabidopsis thaliana
Source: Gene Ontology annotations
Aspect: molecular function
Evidence codes: IDA direct assay; IEA electronic annotation; IMP mutant phenotype

Genes annotated directly (1):
- MES16 (methyl esterase 16): enables, IDA PMID:23723324; IMP PMID:23723324; IEA

GO term: primary fluorescent dioxobilin-type chlorophyll catabolite methylesterase activity
Catalysis of the reaction: H2O + primary fluorescent dioxobilin-type chlorophyll catabolite = H+ + methanol + O13(4)-desmethyl pFCC.
Identifier: GO:0106372
Parent terms: is a carboxylic ester hydrolase activity
